# dolichyl pyrophosphate Man9GlcNAc2 alpha-1,3-glucosyltransferase activity

Organism: Xenopus tropicalis
Source: Gene Ontology annotations
Aspect: molecular function
Evidence codes: IBA biological aspect of ancestor; IEA electronic annotation

Catalysis of the addition of the first glucose residue to the lipid-linked oligosaccharide precursor for N-linked glycosylation; the transfer of glucose from dolichyl phosphate glucose (Dol-P-Glc) on to the lipid-linked oligosaccharide Man(9)GlcNAc(2)-PP-Dol.

Genes annotated directly (1):
- alg6 (ALG6, alpha-1,3-glucosyltransferase): enables, IEA; IBA

Identifier: GO:0042281
Synonyms: dolichyl-P-Glc:Man9GlcNAc2-PP-dolichyl glucosyltransferase activity
Parent terms: is a dolichyl-phosphate-glucose-glycolipid alpha-glucosyltransferase activity
